microRNA set: tRNA thio-modification (GO:0034227)
Species: Homo sapiens
Database: miEAA, GO Annotations indirect mature

microRNAs (138):
- hsa-let-7a-2-3p
- hsa-let-7g-3p
- hsa-miR-1207-3p
- hsa-miR-1250-3p
- hsa-miR-1253
- hsa-miR-1273h-5p
- hsa-miR-1304-5p
- hsa-miR-1324
- hsa-miR-1470
- hsa-miR-149-3p
- hsa-miR-152-5p
- hsa-miR-153-5p
- hsa-miR-182-3p
- hsa-miR-204-3p
- hsa-miR-218-2-3p
- hsa-miR-24-3p
- hsa-miR-2467-5p
- hsa-miR-25-5p
- hsa-miR-3065-3p
- hsa-miR-30a-5p
- hsa-miR-30b-3p
- hsa-miR-3154
- hsa-miR-3160-3p
- hsa-miR-3179
- hsa-miR-3180-5p
- hsa-miR-3184-5p
- hsa-miR-3188
- hsa-miR-3190-5p
- hsa-miR-3192-5p
- hsa-miR-3202
- hsa-miR-326
- hsa-miR-330-3p
- hsa-miR-330-5p
- hsa-miR-34a-3p
- hsa-miR-3617-3p
- hsa-miR-3622a-3p
- hsa-miR-3622b-3p
- hsa-miR-3662
- hsa-miR-3675-3p
- hsa-miR-3689a-3p
- hsa-miR-3689b-3p
- hsa-miR-3689c
- hsa-miR-370-5p
- hsa-miR-3714
- hsa-miR-377-5p
- hsa-miR-383-3p
- hsa-miR-3929
- hsa-miR-3975
- hsa-miR-3977
- hsa-miR-423-5p
- hsa-miR-4251
- hsa-miR-4284
- hsa-miR-4304
- hsa-miR-4314
- hsa-miR-4421
- hsa-miR-4455
- hsa-miR-4469
- hsa-miR-4478
- hsa-miR-4487
- hsa-miR-4521
- hsa-miR-4524b-3p
- hsa-miR-4537
- hsa-miR-455-3p
- hsa-miR-4646-5p
- hsa-miR-4667-3p
- hsa-miR-4668-5p
- hsa-miR-4688
- hsa-miR-4701-5p
- hsa-miR-4713-5p
- hsa-miR-4718
- hsa-miR-4728-5p
- hsa-miR-4747-5p
- hsa-miR-4775
- hsa-miR-4779
- hsa-miR-4793-3p
- hsa-miR-485-5p
- hsa-miR-490-3p
- hsa-miR-514a-5p
- hsa-miR-5186
- hsa-miR-5196-5p
- hsa-miR-520a-5p
- hsa-miR-525-5p
- hsa-miR-550a-3p
- hsa-miR-550b-2-5p
- hsa-miR-550b-3p
- hsa-miR-558
- hsa-miR-5584-5p
- hsa-miR-5699-3p
- hsa-miR-588
- hsa-miR-593-3p
- hsa-miR-597-3p
- hsa-miR-605-3p
- hsa-miR-6072
- hsa-miR-6086
- hsa-miR-617
- hsa-miR-619-5p
- hsa-miR-629-3p
- hsa-miR-6499-3p
- hsa-miR-6506-5p
- hsa-miR-6516-5p
- hsa-miR-658
- hsa-miR-6743-3p
- hsa-miR-6743-5p
- hsa-miR-6748-3p
- hsa-miR-6765-3p
- hsa-miR-6765-5p
- hsa-miR-6770-5p
- hsa-miR-6779-5p
- hsa-miR-6780a-5p
- hsa-miR-6785-5p
- hsa-miR-6787-3p
- hsa-miR-6795-3p
- hsa-miR-6799-5p
- hsa-miR-6804-5p
- hsa-miR-6817-3p
- hsa-miR-6818-3p
- hsa-miR-6825-5p
- hsa-miR-6826-3p
- hsa-miR-6835-3p
- hsa-miR-6867-3p
- hsa-miR-6870-3p
- hsa-miR-6873-3p
- hsa-miR-6883-5p
- hsa-miR-6884-5p
- hsa-miR-6887-3p
- hsa-miR-6891-3p
- hsa-miR-6895-3p
- hsa-miR-7-5p
- hsa-miR-7106-5p
- hsa-miR-7109-3p
- hsa-miR-7110-3p
- hsa-miR-7152-5p
- hsa-miR-7515
- hsa-miR-765
- hsa-miR-7703
- hsa-miR-7851-3p
- hsa-miR-8069
- hsa-miR-9500
